autosomal recessive spinocerebellar ataxia 27
Mus musculus, Alliance of Genome Resources disease annotations

An autosomal recessive cerebellar ataxia characterized by adult onset of progressive gait difficulties and other cerebellar signs that has material basis in homozygous or compound heterozygous mutation in the GDAP2 gene on chromosome 1p12.

Identifier: DOID:0111616
Synonyms: SCAR27
Parent terms: is a autosomal recessive cerebellar ataxia
Evidence codes: IEA electronic annotation

Associated genes (1):
- Gdap2 (ganglioside-induced differentiation-associated-protein 2): implicated via orthology, IEA based on GDAP2 (Hsa), Gdap2 (Dme)
